DACH2 (dachshund family transcription factor 2)
Homo sapiens, ChEA3 tissue library, brain

Content: genes co-expressed with the factor in samples of this tissue

Co-expressed genes (300):
RAB3C, SGIP1, CSRNP3, SLC8A1, PAK3, PRKACB, GUCY1A2, GABRA4, PLPPR4, DEFB118, TMOD2, SYT16, CTNNA2, RGS8, ATP8A1, NDST3, CACNA1E, GRM5, LMO3, ANKRD34C, ARPP19, MAP2, GDA, SLC8A3, LONRF2,
FRMPD4, CACNA2D1, NAPB, PREPL, AKT3, DOK6, FRRS1L, KCNJ1, HSPA8P4, ARHGAP20, CNTN1, NSG2, SCN2A, EML2, ACVR1C, ST8SIA3, MYO5A, CALM1, REPS2, AK5, AKAP11, LMBRD2, PRKAR1A, SERINC1, FRY,
SLC7A14, SHC3, PPFIA2, CLASP2, DNAJC6, CYRIA, PGM2L1, SLC2A13, CADM2, VSTM2A, PAFAH1B1, SLC4A10, DGKB, ATP6V1A, ATP9A, GRIN2B, STXBP5, GABRA2, RGS7BP, ATRNL1, LRRC7, KCNQ5, DGKI, KCNA4, HERC1,
GUCY1B1, SNCA, DMXL2, ZNF483, GRIA2, NEGR1, C11orf87, GAD2, ANK2, PRKCB, G3BP2, KIF5C, SPTBN1, KRT222, TMEM61, LRP1B, PEG3, SLC9A6, PRKAR2B, HTR4, KIF3A, SERPINI1, YWHAG, GLT1D1, ADGRL3,
NRXN1, NAP1L2, ARHGEF9, GLS, SCN3B, SLC1A2, CREG2, JAKMIP1, PIK3R1, SYT13, KCNQ3, CHL1, NALCN, MAPK10, PNMA2, RUNDC3B, DNM3, BTBD8, GABRG1, DCLK1, CCDC85A, LPGAT1, EPHA6, WDR47, PPP4R4,
CNTN5, RIMBP3, RGS7, CLCN4, KCNAB1, CHIC1, ADGRB3, TRIM51HP, CELF6, AKAP5, SLC1A1, GABRB2, LRRK2, PLCB1, PSD3, SLC13A2, HS6ST3, MAPK9, IPCEF1, NMNAT2, RPL39P29, MOAP1, HMGCLL1, LSAMP, AJAP1,
NAP1L3, TAFA2, ATP2B1, HLF, CPEB3, SCN3A, KIF1B, DLG2, ZNF204P, SV2B, CBLN2, MGAT4A, RP1-128O3.6, FAT3, DNAJB14, KCNN2, CDKL5, C1QL3, TRIM2, GABRG2, SVOP, FUT9, KCTD16, ANK3, SPARCL1,
PTER, ERBB4, KCNS2, RABGAP1L, KCNH5, NSF, ATP8A2, DOCK4, MTMR7, DRD1, RYR2, GABRA5, RUFY3, PPP3CB, EPS15, CLIP4, LRRTM2, PPP3CA, B3GALT2, RXFP1, ZNF831, KIAA0319, NBEA, BMPR2, LDB2,
RIMS1, SLC9A7, PJA2, THRB, SERTM1, GLRA3, NECAB1, OPCML, NECAP1, B4GALT6, MYCBP2, MEF2C, RAPGEF4, HCN1, NLK, ARHGEF12, NRSN1, GABRA1, PPP2R2B, MAP3K5, HPCAL4, ZNF25, SYT1, MAP2K4, IDS,
FAM199X, FAM169A, CACNB4, ARL15, RP11-3K24.2, KCNC2, ZNF727, HSPA12A, SPOCK3, PPM1A, CSMD3, STXBP5L, GABRB3, TBC1D30, SYNPR, OLFM3, XKR4, KBTBD11, SAMD12, TDRD5, CAMSAP2, STX7, SCN8A, BRAF, CHN1,
NKAIN2, DOCK3, ENPP7P9, TCAF1, TULP4, TMEM170B, CNKSR2, PEX5L, SGTB, RAB27B, CPEB4, PDP1, HECW1, KCNMA1, ZDHHC23, OPA1, TAFA1, VSNL1, PCDH10, AGTPBP1, ZDBF2, INPP5F, GABRB1, GRIN2A, WI2-1896O14.1,
SLC24A2, CYLD, UHMK1, PDE1A, NDUFA5, BLTP1, FAXC, RNF11, MFSD6, SPTAN1, C1orf115, NDFIP2, RTN3, EIF4A2, PCDH20, RGS4, SYT4, CAMK4, ADAM22, TMTC1, SUSD4, KIAA1549L, ADAM23, CLSTN2, NR3C2
